CAL-62
Homo sapiens, Harmonizome dataset COSMIC Cell Line Gene Mutation Profiles

Set type: cell line
Association: gene-cell line associations by mutation of gene in cell line
Measurement: gene mutation by data aggregation

Genes (304):
ABCB5, ABLIM2, ABTB2, ACSL1, ADAMTS12, ADAMTS14, ADCY6, ADD3, ADGB, ADGRA1, ADGRG4, AHNAK2, AIFM3, ALX4, ANK3, ANKHD1, ANKHD1-EIF4EBP3, ANKRD18A, ANXA4, AOC2, APP, AR, ARB2A, ARHGAP20, ARL11,
ASF1B, ASPN, ATP13A4, ATP2A1, ATP6V1C1, AVL9, B3GNT4, B4GALNT4, BBS10, BLTP3B, BTBD9, C6, C8A, CABP5, CAD, CALD1, CCDC74A, CCN1, CD38, CDC25C, CDC42BPB, CDH1, CDYL, CELA3B, CENPL,
CEP295, CFAP46, CHST8, CIZ1, CNTN4, COL11A1, COL24A1, COL4A2, COL6A6, COMT, CPNE7, CREBBP, CSMD3, CSPG4, CWC25, CYP4F12, DCAF15, DDX12P, DIP2C, DLK2, DNAH11, DROSHA, DST, DVL1, EDC4,
EFCAB9, ENAM, ENPP2, EP300, EPHA3, EYS, FAM135B, FAT4, FBF1, FIGN, FLNC, FLT4, FOLR2, FREM3, G3BP2, GABRG2, GAREM2, GARIN6, GBA1LP, GCC1, GLB1L, GLB1L3, GPR3, GPR87, GRIA1,
GRIN2D, GSTK1, GTF2IRD1, GTF3C1, GXYLT2, H1-3, H2BC8, HCAR1, HDAC4, HJV, HLA-C, HLA-DRB1, HOXA5, HOXC10, HSD3B1, IDH3G, IGSF1, INHBA, INSYN2B, JAML, KAT2A, KAT6A, KAT6B, KIAA1671, KIF13B,
KIR2DL1, KL, KLF6, KLHL28, KMT2C, KRABD3, KRAS, KRT40, KRTAP4-1, KRTAP5-1, KRTAP9-4, KY, LCNL1, LIG1, LOXL2, LRRK2, LTA, MAGEA12, MAP4, MAPK8IP1, MAPRE2, MATCAP2, MEF2A, MERTK, MFN1,
MGA, MICU3, MLLT10, MORC2, MRPL28, MUC16, MUC4, MVP, MYO5B, NAAA, NAALADL1, NAALADL2, NANOS2, NAPSA, NF2, NIN, NKX2-2, NLRP2, NME7, NOD1, NPC1L1, NPHP3, NRIP1, NUP107, NWD1,
OBSCN, OPCML, OR12D2, OR2AG1, OR4C3, OR4M2, OR52K2, OR5P3, OXA1L, PACS2, PAPPA, PARP12, PASK, PCBP4, PCDHB10, PCDHGA6, PDP2, PGA4, PGA5, PIEZO1, PIWIL1, PKHD1L1, PKP4, PLCB3, PLEKHA6,
PLIN3, PLPPR5, PLXNA1, PNISR, POLE, POLQ, POM121L2, POTEH, POTEI, POU2F2, PRDX2, PRKDC, PRSS16, PSME4, PTPRN, QARS, RAB11FIP3, RAD9B, RALGAPB, RAPGEF1, RASGRP2, RASGRP4, RASIP1, RASSF2, RHPN2,
RIF1, RSPH3, RTTN, SDK1, SEC23B, SEMA3D, SEMA6A, SENP7, SERF2, SETD5, SFTPB, SIX4, SLC17A2, SLC38A1, SLC3A1, SLC52A1, SLC9A5, SLCO4A1, SMG1, SMPDL3B, SORCS1, SOX10, SOX3, SPECC1, SPIDR,
SPNS1, SPRED1, SRCAP, SSTR4, STAG3, STARD9, STX7, SUN2, SYNE1, SYNE3, SYT16, TAF1C, TAOK2, TAP1, TENT4B, TF, THAP4, THNSL2, THRAP3, TIE1, TMPRSS6, TP53, TRERF1, TRIM39, TRIM49B,
TRIP6, TRPM8, TSC2, TUBB8, UBE2NL, UBR4, UBXN8, USH2A, USP13, USP29, USP44, VIL1, VPS13D, WDR73, WDR81, WDR90, WDSUB1, WFIKKN2, ZBTB44, ZEB1, ZFHX4, ZFYVE28, ZNF276, ZNF311, ZNF616,
ZNF639, ZNF646, ZNF687, ZSCAN30
